# sarcolemma

Organism: Homo sapiens
Source: Harmonizome dataset COMPARTMENTS Text-mining Protein Localization Evidence Scores
Set type: cellular component
Association: protein-cellular component associations from automated text-mining of biomedical literature
Measurement: association by text-mining

The outer membrane of a muscle cell, consisting of the plasma membrane, a covering basement membrane (about 100 nm thick and sometimes common to more than one fiber), and the associated loose network of collagen fibers. (Gene Ontology, GO_0042383)

Genes (328):
DMD CACNA1S DNAH8 CAV3 RYR1 QDPR DYSF DAG1 UTRN SGCA SLC8A1 KCNJ11 CASQ2 CASQ1 SGCD JPH2 INS PLN TRDN FXYD1 CALM1 CALM3 CALM2 CD36 TRIM72
SGCG SSPN NT5E MGAM LAMA2 SGCB ABCC8 JPH1 VCL SLC16A4 ADCY2 BIN1 SNTA1 SLC16A3 SNTB1 SCARB2 GOT2 SYPL2 SLMAP ACHE SCN4A CAPN3 SCARB1 ELP1 KCNJ8
ATP11A MTHFR DNM2 MB NOS1 NOS3 ATP2A2 AQP4 GJA1 RYR3 NPPA PLA2G1B RYR2 TTN MTM1 SLC27A1 ANXA6 SLC4A4 ANO5 SOD2 ADRB1 SPTB SNTB2 ANK2 SLC27A6
SLC2A1 GLE1 FKTN CLCN1 NEB SGCE SLC16A1 SYNM ANK3 PYGB PYGL PYGM CAT ATP2A1 FKRP AKT1 ITGA7 PIK3C2A FLNC ACE ABCC9 ADRB2 CAV1 AHNAK ALB
MYOD1 CSN3 CS CA2 AMPH AHNAK2 MYOT SLC27A4 KAAG1 AKAP7 TRPC3 ANK1 DTNB MYOF FKBP1A PAX7 TRPC1 KCNJ2 CAST ASPH MTR DRD4 NEURL2 IRF6 GOT1
SACS CYP2J2 PARVB KCNJ4 SLITRK1 EDN1 FN1 TAAR6 CKM KCNE2 ART3 RAPSN SCN1B GUCY2C SCN5A KCNA5 NPR1 ATIC ACYP2 ACYP1 KCNMA1 MYBPC1 ZNF189 ACTG1 KCNQ1
PANX1 TGFA VAX1 TBK1 GAA SETD7 KCNE4 INSR GAPDH OBSCN SCN3A B3GALNT2 LY86 MTRR LAMB2 TBX10 MCC FER1L5 FTL FTH1 PLEC SCN8A IGF1 STIM1 DCTN4
GNA15 UTS2 LAMP2 ENTPD2 GNA11 SELENON ANXA5 TPM1 S100A1 STYXL2 DECR1 FGF17 ADRA1D COMT BCHE CALCA PFKM CRYGD NRG2 GRIK3 SRL DMPK MYOZ1 DUSP29 FGF13
MYOG SIX5 POMK SLC22A24 SRI SLN EMD SLC16A7 KCNJ12 MTMR12 POPDC3 IRS1 EMC7 GCG LRRC10 MBNL1 SLC35B2 GNE MGAT4C NT5C3A SMPD4 ST8SIA2 SLC9A1 ATP2B4 EDNRA
KNG1 FHIT DES ALPP MYLK CD58 MYH6 ALX3 PLD2 PRKD1 NME3 MARCHF7 CALR PEMT PGM5 ALPG ALPL TNNT2 POPDC2 NME4 CRYAB PVALB ZIC2 F2 TNFSF13B
ADCY6 CKB ITGA2 BSG MTHFD1 CHRM2 SLC6A7 CTNNBIP1 FTO TRPM4 SLC9A6 SLC2A11 ADCY5 MS4A2 POPDC1 ADA HLA-B NCAM1 NME2 KCNQ5 TFDP3 CD4 ACTN2 TCAP IGLV3-10
DLG1 PKM GPR83 MKX AMY2A TRPC6 DNAJC16 FABP3 GRK2 FBXO32 FGF2 KCNC1 LEP RAB6B CDH13 MTMR14 ATP13A1 POMGNT1 PDGFRA BTG3 CHRNA7 HK2 SLC6A4 CHRNE STAC3
PLCB1 STBD1 GPR88 ACP3 CD59 HK1 PTP4A1 GLMN MN1 CSAD ADORA1 ACTB TNNI3 MYOM2 TRIM32 MSX1 CAVIN1 ADCY8 CBLN4 CNTN3 TBC1D4 ATF7IP ARHGAP29 CDH2 BAG2
SLC16A6 NPY MMD2
